GO term: nuclear-transcribed mRNA catabolic process, non-stop decay
Species: Canis lupus familiaris
Database: Gene Ontology annotations
Description: The chemical reactions and pathways resulting in the breakdown of the transcript body of a nuclear-transcribed mRNA that is lacking a stop codon.
Identifier: GO:0070481
Synonyms: non-stop decay; non-stop mRNA decay; nonstop mRNA decay; nuclear-transcribed mRNA breakdown, non-stop decay; nuclear-transcribed mRNA catabolism, non-stop decay; nuclear-transcribed mRNA degradation, non-stop decay
Parent terms: is a nuclear-transcribed mRNA catabolic process
Aspect: biological process
Evidence codes: IBA biological aspect of ancestor

Genes annotated directly (1):
- EXOSC1 (exosome component 1): involved in, IBA
